# TG(20:2n6/o-18:0/22:4(7Z,10Z,13Z,16Z))

Organism: Homo sapiens
Source: Harmonizome dataset HMDB Metabolites of Enzymes
Set type: metabolite
Association: protein-metabolite associations by manual literature curation
Measurement: association by literature curation

Genes (34):
- APOA1 (apolipoprotein A1)
- APOA4 (apolipoprotein A4)
- APOA5 (apolipoprotein A5)
- APOB (apolipoprotein B)
- APOC3 (apolipoprotein C3)
- APOE (apolipoprotein E)
- CD36 (CD36 molecule (CD36 blood group))
- CEL (carboxyl ester lipase)
- CES1 (carboxylesterase 1)
- CETP (cholesteryl ester transfer protein)
- CPT1A (carnitine palmitoyltransferase 1A)
- CPT1B (carnitine palmitoyltransferase 1B)
- CPT2 (carnitine palmitoyltransferase 2)
- DGAT1 (diacylglycerol O-acyltransferase 1)
- DGAT2 (diacylglycerol O-acyltransferase 2)
- LIPA (lipase A, lysosomal acid type)
- LIPC (lipase C, hepatic type)
- LIPE (lipase E, hormone sensitive type)
- LIPF (lipase F, gastric type)
- LIPG (lipase G, endothelial type)
- LPL (lipoprotein lipase)
- MGLL (monoglyceride lipase)
- MOGAT1 (monoacylglycerol O-acyltransferase 1)
- MOGAT2 (monoacylglycerol O-acyltransferase 2)
- MOGAT3 (monoacylglycerol O-acyltransferase 3)
- MTTP (microsomal triglyceride transfer protein)
- P4HB (prolyl 4-hydroxylase subunit beta)
- PLB1 (phospholipase B1)
- PNLIP (pancreatic lipase)
- PNLIPRP1 (pancreatic lipase related protein 1)
- PNLIPRP2 (pancreatic lipase related protein 2 (gene/pseudogene))
- PNPLA3 (patatin like domain 3, 1-acylglycerol-3-phosphate O-acyltransferase)
- PNPLA4 (patatin like domain 4, phospholipase and triacylglycerol lipase)
- SLC27A1 (solute carrier family 27 member 1)

Link: http://www.hmdb.ca/metabolites/HMDB53645
